Gene list: synchronous second division early emb WBPhenotype:0001123
Species: Caenorhabditis elegans
Database: WormEnrichr library RNAi Phenotypes WormBase 2018
Set type: genes associated with a phenotype

Genes (21):
- air-1 (Aurora kinase)
- atad-3 (ATPase family AAA domain-containing protein 3)
- cogc-6 (Conserved oligomeric Golgi complex subunit 6)
- cye-1 (G1/S-specific cyclin-E)
- cyp-31A2 (CYtochrome P450 family)
- cyp-31A3 (CYtochrome P450 family)
- cyp-31A5 (CYtochrome P450 family)
- dao-5 (Nucleolar protein dao-5)
- gpr-1 (G-protein regulator 1)
- gpr-2 (G-protein regulator 2)
- hel-1 (Spliceosome RNA helicase DDX39B homolog)
- let-99 (Protein let-99)
- lin-5 (Spindle apparatus protein lin-5)
- lrr-1 (PIF1/LRR1 pleckstrin homology domain-containing protein)
- mex-6 (Zinc finger protein mex-6)
- npp-1 (Nucleoporin Nup54 alpha-helical domain-containing protein)
- puf-11 (PUM-HD domain-containing protein)
- puf-3 (PUM-HD domain-containing protein)
- rsa-1 (Serine/threonine-protein phosphatase 2A regulatory subunit rsa-1)
- taf-5 (Transcription initiation factor TFIID subunit 5)
- zyg-11 (Early embryogenesis protein zyg-11)
